Organism: Homo sapiens
Source: Harmonizome dataset COMPARTMENTS Curated Protein Localization Evidence Scores
Set type: cellular component
Association: protein-cellular component associations by integrating evidence from manual literature curation
Measurement: association by literature curation

Genes (16):
- ABCB6 (ATP binding cassette subfamily B member 6 (LAN blood group))
- DMPK (DM1 protein kinase)
- FUNDC1 (FUN14 domain containing 1)
- MUL1 (mitochondrial E3 ubiquitin protein ligase 1)
- RHOT2 (ras homolog family member T2)
- RHOT1 (ras homolog family member T1)
- FIS1 (fission, mitochondrial 1)
- GDAP1 (ganglioside induced differentiation associated protein 1)
- BNIP3 (BCL2 interacting protein 3)
- PINK1 (PTEN induced kinase 1)
- MGARP (mitochondria localized glutamic acid rich protein)
- CPT1A (carnitine palmitoyltransferase 1A)
- BAK1 (BCL2 antagonist/killer 1)
- TOMM40 (translocase of outer mitochondrial membrane 40)
- SYNJ2BP (synaptojanin 2 binding protein)
- ARMCX3 (armadillo repeat containing X-linked 3)

Gene list: integral component of mitochondrial outer membrane
The component of the mitochondrial outer membrane consisting of the gene products that have some part that penetrates at least one leaflet of the membrane bilayer. This component includes gene products that are buried in the bilayer with no exposure outside the bilayer. (Gene Ontology, GO_0031307)
